Organism: Mus musculus
Source: Enrichr library Allen Brain Atlas
Set type: genes expressed above or below the brain average in a brain structure
Resource: http://www.brain-map.org/

Up-regulated or higher (301):
C3ORF67, Irx2, Rgn, Hspa13, Avpr1a, Gls, Nenf, Acmsd, Ankk1, P2rx3, Daam2, Abat, Akr1b1, Pitx2, Ntn1, Or52d1, Tnip3, Plb1, Chrna1, Slc67a1, Smoc1, Atg9b, Wtip, Pfas, Ppp1r3d,
Pate2, Colec12, Itih5, Gdpd4, Fgd6, Lcn9, Tmem185b, Slc30a1, Izumo1, Sox14, Rab44, Tacr3, C2ORF61, Nmral1, Fzd2, Glce, Nsun3, Fign, AW554918, Zcchc17, Zdhhc11, Myom3, Or1j1, Il36b, Plpp5,
Ptprb, Il7r, Cfd, Efemp1, Cxcl12, Gsc2, Igf2, Dennd2b, Slc25a43, Drd2, Dcc, Kbtbd2, Tspan8, Ret, Tmlhe, Arl10, Sdc2, Tnn, Shcbp1, Ptpru, Ntrk1, Fgf3, Get1, Arhgap29, Crisp1,
Ptprc, Chrnb3, Srfbp1, Il31ra, Aqp4, Mpped2, Dcstamp, ZNF804B, Pax3, Ghsr, Erp44, Rit2, Cacybp, Gpr19, Tspan6, Cdhr2, Krt84, Rln1, Usp37, Kcnq4, Bgn, Cmklr1, Mr1, Pah, Vash2,
Cnr2, CSHL1, Pax7, Or52h1, Tmtc4, Clnk, LOC102723899, Rest, Fah, Slc6a1, Shisa6, Kcnd3, Ebf1, Kctd21, Fgd5, Il5, Tm4sf20, Ntsr1, Igfbp3, Arrdc2, Vim, Slc33a1, Ropn1l, Dner, Fkbp10,
Gys2, Glra3, Id1, Vwf, Art5, Ifit1, Mgam, Bloc1s3, Slc22a6, Apba1, Syce3, C4ORF51, En1, Mab21l1, Nme5, Ahctf1, Gabrp, Noto, Sgcz, Serpina11, Palld, Chrna2, Pde3a, Vtn, Marveld1,
Slc6a12, Aldh1a1, Arid1b, Chrdl1, Fam163a, Spmap2l, Sap18, Epcam, Haus6, Grp, Ugt1a1, Ctxn2, Gpr22, Pbx3, Slc6a13, Or4d5, Unc45b, Klhl5, Cish, Slfnl1, Mustn1, Ptger4, C17ORF98, Slc46a2, Slc6a3,
Trappc5, Vapb, Lpl, Timp3, Cyth4, Cdk20, Aida, Cfh, Dram1, Cbln4, Pcdhga2, Usp42, Rrh, MMP23B, Ghr, Col11a1, Fbln1, Slc6a4, Crebzf, Cntln, Rtp2, Mrc1, Ltbp1, Noxa1, Irf8,
Clu, Grtp1, Ntf3, Slc15a3, Sardh, Esam, Crip1, Iqcj, Nlrc4, Agmo, C21ORF62, KIAA2018, Nfya, Ctnna1, Egfr, Grn, Crb1, C14ORF93, Notch4, Snrpd2, Ppp1r3a, Clec12a, Usp51, Dlk1, Edem1,
Frmd4a, Nup210, Pou2af3, Gfra3, Adh4, Btbd3, Chrm5, Lctl, Cadps2, Ifitm3, Slc18a2, Twist2, Gch1, Cryba2, Gpr65, Slc25a13, Ebf2, Dbx1, Slc10a4, Lrrc3b, Exosc10, Ildr1, A4galt, Cd69, Foxa1,
Tgif2, A1bg, Ephx3, Pkd1l2, Kansl1l, Otp, Prr5l, Slc17a8, Jaml, Ddc, Myd88, Batf3, Fbn1, Dnlz, Nupr1, Nhlh2, Gfap, F2r, Chrna5, Rab9, Pkd2l2, Mboat1, Htr1a, Snx33, Ubr4,
Adgrv1, Nhlh1, Casr, Crtc3, Fam184a, Myl9, Sh2d7, Lrrc55, Tex11, C1d, Myh13, Utf1, Cubn, Rad51c, Dph2, Scg2, Adamtsl1, Colgalt1, Serpina10, Fcer1g, Cldn5, Agpat2, Tfpi, Irx3, Xrcc3,
Ints8

Down-regulated or lower (300):
C3ORF62 Ctsw Sap30l Rabgef1 Lrrc1 Kcns2 Tmem102 Irag2 Tmem60 Etv3 Pdzd8 Cwc27 Ap4s1 C17ORF99 Pdcd1lg2 Zfp106 Scmh1 Acr Eya2 Gpr3 Iqcc Pfkfb1 Mtmr3 Ndufb3 Vegfc
S100a14 Tln2 Polr2e Sack1a Odad2 Prkd2 Wfdc9 Rprd2 Vps8 B3gnt5 Khdc4 Srl Scamp2 C17ORF50 CYP4A22 Dhrs7 Fat1 Svil Tnfrsf13b Treh CTRB2 Psca Zgpat Sorbs1 Sytl1
Ooep Apba2 Sephs2 ZNF606 Dexi Stk38l Cenpk Ddx46 Slc17a7 Igsf6 Slc12a9 Sephs1 Thap12 Pkp3 Mecom Sdr9c7 Nckap1l C1ORF146 Slc10a3 Tomm40 Atp23 Slc50a1 Hps6 Arl5b Or52b4
Uba1 Tacc3 Slc7a14 Dzip1l Carmil1 Opa3 KIAA1407 Sra1 Hyal2 Tbc1d2 Mtdh Cox18 Zfp93 Zfp287 Nek3 Il13 Dcun1d3 KIAA1324L Etv1 Sost Zfp800 Txlna Yrdc Jakmip2 Rps6kb1
Manbal Lmnb1 Catsperg2 Imp4 Gpr39 Insm1 Tnfsf8 Hhipl1 Tsga13 Oas3 Or5ar1 Rab4b Ucma Pgm5 Ccdc9 Mmp20 Serpinb7 Lcn8 Elovl4 Spp2 Hars2 Zbtb26 Rps6ka1 Por Slc75a1
Stoml3 Vps45 Klhl12 Ccdc87 Plch2 Nck1 Crls1 ATP5J2-PTCD1 Hey2 Abo Exoc3l Ankrd9 TP63 C10ORF107 Taf3 Dda1 Unc13d Gpbp1l1 Gimap1-gimap5 Lcmt2 Slc26a9 Capg Arl14 Spin4 Mrpl41
Psmd6 Slc25a16 Cyth2 Mllt10 Ift20 Tmco6 Med9 Tmem17 Ppil4 Slc41a2 Ddx28 Xpo5 Cdhr5 Il18rap Robo3 Rbmx Sox30 Katnip Rnf20 Zfp507 Ska1 Dmrtc2 Or52j3 C17ORF104 Vwc2
Npb Foxr2 Bud23 Gstcd Mdga2 C6ORF201 Npm2 Tnfaip8l2 Msc Jpt2 C11ORF49 Prrg2 Plekha8 Ankrd45 Slc66a2 Hmgxb4 C1ORF123 Abcc10 Cntrob Mapk14 Tbp Rbm28 Lvrn Gk Lactb
Jazf1 Ddhd2 Asxl1 Nol9 Nfkbiz Cdc26 Zfp775 Adam2 Taf1c Gpatch1 Itprip Ncapd2 Noc4l C9ORF50 Sun3 Klf8 Mageb5 Odad3 Mlec Irs2 Duox1 Rbp2 Pudp C4ORF17 Harbi1
Lzts1 Tmem215 Nt5dc2 Clip1 LOC646862 Fabp1 Mstn Il23a Rev1 Mepe Prelid3a Qtrt2 Csnk2a2 Oxr1 Kif2b Mapk15 Pebp4 Tprg1 Pus3 Zfp580 C9ORF173 Guca2a Obscn Phrf1 Echdc2
Pck2 Pla2g4f C1ORF111 Erp27 Git1 Pin1 Borcs8 Fxyd4 Tomm34 Stac Slc10a5 Rc3h1 Pkib Gdnf Thoc2 Mtr Cse1l Spz1 Sntb2 Dixdc1 Fbxl20 Nab1 Trim42 Ccdc159 Lmtk2
Naaladl1 Atp4b Stag3 Crebbp Oit3 ZNF469 Fbxo31 Llph Tab1 Tbc1d22b Med25 C20ORF24 Adam21 Cidec Supv3l1 Awat1 Jagn1 Rasa3 Raly Phospho1 Gpr63 Adipor1 C1ORF210 Fam20a Slco5a1

Set: m2 part of paranigral nucleus
